Organism: Homo sapiens
Source: DGIdb

Targets (4):
- PDE4A (phosphodiesterase 4A): inhibitor; ChEMBL, TTD, TdgClinicalTrial
- PDE4B (phosphodiesterase 4B): inhibitor; ChEMBL, TTD, TdgClinicalTrial
- PDE4C (phosphodiesterase 4C): inhibitor; ChEMBL
- PDE4D (phosphodiesterase 4D): inhibitor; ChEMBL, TTD

Compound: OGLEMILAST
